Achilles Genes with positive correlation (> 0.3) between CRISPR data and self-mRNA
Homo sapiens, Enrichr library Enrichr Users Contributed Lists 2020

Set type: gene lists contributed by users
Resource: https://maayanlab.cloud/Enrichr

Genes (110):
- ABCF1 (ATP binding cassette subfamily F member 1)
- ARCN1 (archain 1 coat protein complex I subunit delta)
- ASH2L (ASH2 like, histone lysine methyltransferase complex subunit)
- ATP6AP2 (ATPase H+ transporting accessory protein 2)
- BET1 (Bet1 golgi vesicular membrane trafficking protein)
- BUD13 (BUD13 spliceosome associated protein)
- CCT5 (chaperonin containing TCP1 subunit 5)
- CCT6A (chaperonin containing TCP1 subunit 6A)
- CDC40 (cell division cycle 40)
- CDKN1A (cyclin dependent kinase inhibitor 1A)
- CDKN1C (cyclin dependent kinase inhibitor 1C)
- CDKN2A (cyclin dependent kinase inhibitor 2A)
- CEP192 (centrosomal protein 192)
- CFDP1 (chromatin remodeling protein CFDP1)
- CHCHD4 (coiled-coil-helix-coiled-coil-helix domain containing 4)
- CHMP4B (charged multivesicular body protein 4B)
- CHMP4BP1 (charged multivesicular body protein 4B pseudogene 1)
- CINP (cyclin dependent kinase 2 interacting protein)
- CRNKL1 (crooked neck pre-mRNA splicing factor 1)
- CTDP1 (CTD phosphatase 1)
- CWF19L2 (CWF19 like cell cycle control factor 2)
- CXXC1 (CXXC finger protein 1)
- DAB2IP (DAB2 interacting protein)
- EIF3B (eukaryotic translation initiation factor 3 subunit B)
- EIF3E (eukaryotic translation initiation factor 3 subunit E)
- EIF3G (eukaryotic translation initiation factor 3 subunit G)
- EIF3H (eukaryotic translation initiation factor 3 subunit H)
- EIF3M (eukaryotic translation initiation factor 3 subunit M)
- EXOC3 (exocyst complex component 3)
- FAM24A (family with sequence similarity 24 member A)
- FAM24B (family with sequence similarity 24 member B)
- FDXR (ferredoxin reductase)
- FNTA (farnesyltransferase, CAAX box, subunit alpha)
- FOXQ1 (forkhead box Q1)
- GEMIN8 (gem nuclear organelle associated protein 8)
- GLE1 (GLE1 RNA export mediator)
- GPKOW (G-patch domain and KOW motifs)
- GTF2E2 (general transcription factor IIE subunit 2)
- HAUS1 (HAUS augmin like complex subunit 1)
- ICE1 (interactor of little elongation complex ELL subunit 1)
- ITM2A (integral membrane protein 2A)
- KIRREL1 (kirre like nephrin family adhesion molecule 1)
- LTO1 (LTO1 maturation factor of ABCE1)
- MED10 (mediator complex subunit 10)
- MED11 (mediator complex subunit 11)
- MED14 (mediator complex subunit 14)
- MZT1 (mitotic spindle organizing protein 1)
- NDC80 (NDC80 kinetochore complex component)
- NKAPD1 (NKAP domain containing 1)
- NOL7 (nucleolar protein 7)
- NOM1 (nucleolar protein with MIF4G domain 1)
- NOP56 (NOP56 ribonucleoprotein)
- NRDE2 (NRDE-2, necessary for RNA interference, domain containing)
- NSMCE4A (NSE4A component of SMC5/6 complex)
- NSRP1 (nuclear speckle splicing regulatory protein 1)
- NUDCD3 (NudC domain containing 3)
- NUP58 (nucleoporin 58)
- NUP88 (nucleoporin 88)
- NUP98 (nucleoporin 98 and 96 precursor)
- PABPN1 (poly(A) binding protein nuclear 1)
- POLR2H (RNA polymerase II, I and III subunit H)
- POLR3D (RNA polymerase III subunit D)
- POLR3F (RNA polymerase III subunit F)
- POP7 (POP7 ribonuclease P/MRP subunit)
- PRPF4 (pre-mRNA splicing tri-snRNP complex factor PRPF4)
- PSMA7 (proteasome 20S subunit alpha 7)
- PSMB1 (proteasome 20S subunit beta 1)
- PSMC2 (proteasome 26S subunit, ATPase 2)
- PSMC5 (proteasome 26S subunit, ATPase 5)
- PSMC6 (proteasome 26S subunit, ATPase 6)
- PSMD11 (proteasome 26S subunit, non-ATPase 11)
- PSMD3 (proteasome 26S subunit, non-ATPase 3)
- PSMD6 (proteasome 26S subunit, non-ATPase 6)
- RBX1 (ring-box 1)
- RCL1 (RNA terminal phosphate cyclase like 1)
- RNF113A (ring finger protein 113A)
- RNMT (RNA guanine-7 methyltransferase)
- RPA2 (replication protein A2)
- RPF1 (ribosome production factor 1 homolog)
- RPL30 (ribosomal protein L30)
- RPP38 (ribonuclease P/MRP subunit p38)
- RPS3 (ribosomal protein S3)
- SAP30BP (SAP30 binding protein)
- SEC13 (SEC13 homolog, nuclear pore and COPII component)
- SEM1 (SEM1 26S proteasome subunit)
- SNAPC3 (small nuclear RNA activating complex polypeptide 3)
- SRPRA (SRP receptor subunit alpha)
- TAF1D (TATA-box binding protein associated factor, RNA polymerase I subunit D)
- TAF2 (TATA-box binding protein associated factor 2)
- TEX10 (testis expressed 10)
- THOC1 (THO complex subunit 1)
- TRAPPC2 (trafficking protein particle complex subunit 2)
- TTI2 (TELO2 interacting protein 2)
- TUBGCP3 (tubulin gamma complex component 3)
- TXN (thioredoxin)
- UBA1 (ubiquitin like modifier activating enzyme 1)
- UBA52 (ubiquitin A-52 residue ribosomal protein fusion product 1)
- UFD1 (ubiquitin recognition factor in ER associated degradation 1)
- USE1 (unconventional SNARE in the ER 1)
- UXT (ubiquitously expressed prefoldin like chaperone)
- VIRMA (vir like m6A methyltransferase associated)
- VMA21 (vacuolar ATPase assembly factor VMA21)
- VPS36 (vacuolar protein sorting 36 homolog)
- VPS37A (VPS37A subunit of ESCRT-I)
- WBP11 (WW domain binding protein 11)
- WDR46 (WD repeat domain 46)
- WDR7 (WD repeat domain 7)
- WTAP (WT1 associated protein)
- ZC3H13 (zinc finger CCCH-type containing 13)
- ZW10 (zw10 kinetochore protein)
